RASGRP1
Homo sapiens, miEAA, miRTarBase mature

microRNAs (18):
hsa-miR-4524b-3p hsa-miR-4652-3p hsa-miR-520a-5p hsa-miR-488-5p hsa-miR-599 hsa-miR-4677-3p hsa-miR-525-5p hsa-miR-125b-5p hsa-miR-21-5p hsa-miR-4743-3p hsa-miR-4679 hsa-miR-4645-3p hsa-miR-3161 hsa-miR-29a-3p hsa-miR-5583-3p hsa-miR-4517 hsa-miR-335-5p hsa-miR-3180-5p
